Set: extracellular non-membrane-bounded organelle
Species: Homo sapiens
Database: Harmonizome dataset COMPARTMENTS Text-mining Protein Localization Evidence Scores
Description: Organized structure of distinctive morphology and function, not bounded by a lipid bilayer membrane and occurring outside the cell. (Gene Ontology, GO_0043264)
Set type: cellular component
Association: protein-cellular component associations from automated text-mining of biomedical literature
Measurement: association by text-mining

Genes (55):
MANBA, MAN2C1, ACADS, POLG, TMX1, CEBPD, AK6, SERPINB1, GALP, CALM3, CALM2, CALM1, SRPX2, SERPINB6, SERPINA4, CD226, IFNA2, MINK1, MED28, REM1, SETD7, BRD3, CHD7, MRPL58, SERPINB3,
GH2, CDR2, CDR1, LAP3, LRBA, IGHV3-30, MAP2K3, ENTPD2, PHF12, CSN1S1, RCC1, DHFR, LEMD3, CELSR3, DNAH8, HEXB, MGAM, FN1, CHGA, GH1, ADSL, SAA1, RAN, SCG2, TPI1,
PTMS, CASP7, KIF11, PGK1, DNAH9
